endosome membrane tubulation
Mus musculus, miEAA, miRPathDB GO Biological process mature

microRNAs (3):
- mmu-miR-1897-5p
- mmu-miR-211-5p
- mmu-miR-378b
